hsa-miR-4494
Homo sapiens, Harmonizome dataset TargetScan Predicted Nonconserved microRNA Targets

Link: http://www.targetscan.org/cgi-bin/targetscan/vert_70/targetscan.cgi?mirg=hsa-miR-4494
Set type: microRNA
Association: target gene-microRNA associations predicted using nonconserved miRNA seed sequences
Measurement: association by computational motif search

Genes (396):
CD244, VEZT, ITGB2, WASF1, HACD2, TTPAL, UTP11, GLYAT, HADH, AIRIM, ASIC2, COPS2, PRCC, FAM162B, MTPAP, NEUROG2, CER1, GABRA2, METTL15, METTL21A, CATSPERT, AVL9, ORC6, ZFYVE28, ADH6,
USP46, ERMN, JCHAIN, GOLGA6L10, ACTR3, RFX3, GABPA, PMP2, LIFR, ASIC4, MRPS26, TTC9C, PRKAR1A, SLC39A8, APP, GMPR2, FCRL5, RBM39, VCP, AGMAT, RBM18, PRNP, CAV1, BCL2L15, C14orf93,
LURAP1, CLEC4F, THAP5, ULK2, TXLNB, ZNF22-AS1, AK4, RELL1, MALL, SIK2, TXNL4A, GASK1B, IL33, EXOC3L4, STEAP3, KRT33B, HNRNPA1, TTC7A, MYOM3, THEMIS, BLCAP, CCR4, ZNF521, TMEM179, LMX1A,
COLQ, MEPE, RSU1, SRPK1, SLC60A1, B4GALT1, RBM19, CTPS2, HDDC3, CLOCK, PPARA, NBPF14, OSBPL9, PRR9, CCDC141, PIK3R1, COMMD10, SYDE2, CFTR, DHH, TMEM208, CHRNG, DIDO1, TBC1D22B, KCTD13,
C1orf122, ZNF764, CCDC80, SFTPB, JDP2, NBPF3, GSTM3, TWNK, CTNND1, UNC80, SNX21, IL20RB, ADGRL3, GOLM2, PDE7A, SLITRK2, PAQR9, FYB1, SLC9A6, PARS2, SLAIN2, TIMM17A, TXNRD3, CLEC2B, ZNF510,
CACNA1H, TTC39B, FSTL1, DGAT1, RNASEH2B, MESP2, MTUS1, NXPH1, SPATA46, GPT, HMGXB3, HYCC2, GCC1, TRIM32, TTLL4, HDAC9, GATA3, DNM1L, SDK1, PPP2R1B, KLHL15, CXCR3, MGAT4A, SYAP1, ATRNL1,
TIE1, VPS13B, TMEM8B, KSR1, IQSEC1, SLC38A7, CLASP1, ZSCAN29, NGRN, GID8, KPNB1, ANKS1A, PARP11, MAP1B, NKTR, DVL1, NUP214, PLCXD3, PTTG1IP, NR3C2, UCK1, SPG7, TIPARP, CCNK, SNAPC1,
SPAG16, CLPB, BMAL1, ZNF814, RND3, RRN3, HORMAD2, SELENOV, GOLGA5, NBPF11, PIP4K2A, CDHR3, RRP1B, ZNF845, FNDC1, MLF1, ZNF416, SLC23A3, KHDRBS3, PPM1A, SUCO, PRDX6, MRM1, SNRK, TCAIM,
PDLIM4, NANOG, KNSTRN, PML, LRSAM1, USP37, NECTIN1, RALGAPA2, JAK1, ERMAP, TIMELESS, SMOC2, GNG13, PTGDR2, RIPOR2, TNS4, RCSD1, DSG2, DOCK3, ERV3-1, HSDL2, DDX60L, SRGAP1, PTPRO, AJUBA,
TRAM1, PLCXD1, FRAS1, CPED1, PRPF38B, PGC, C20orf173, PTPN21, DAAM1, EMP1, MS4A2, CDH13, TCF7, ZNF215, PITPNB, ACBD6, RAB22A, GRIP2, SPTLC2, PPP3CC, NALF1, ABHD5, BEX1, MYO16, RRP12,
AR, MISP, TCF21, CLGN, SIGMAR1, GART, MEN1, ATP6V1B2, CDK18, SHROOM4, ZNF761, FNIP2, ACTN2, TBCEL, SCN3B, ARMC10, FBXO40, BEX4, SORCS3, ZNF566, FCHO2, ECE1, EDNRA, SIX1, HS3ST2,
RNF214, EIF4E1B, PDK3, TMEM163, SLC17A5, HS2ST1, EPHA4, ABL2, TVP23C, SLC6A16, KIF21A, VPS52, UBL3, RABGAP1, CAPN6, ZNF619, CBY1, FGF14, FBXL17, MEIG1, HACD3, INPP5K, KATNAL2, RARRES1, SSPN,
HSPBAP1, HTR3D, GP5, NUP62CL, SIRPB1, EPM2AIP1, VSNL1, DST, SIRT3, RPS28, BAZ2B, NEMP2, CHTF8, UBE2F, CTC1, KIF14, ERO1B, PTBP3, INVS, TTC39A, ATP11B, SGO1, IL1RAP, FBXL14, CPEB4,
BAG5, DIO2, ELK4, ZKSCAN2, GNA12, GORASP1, HAO1, SLC19A3, ADAMTS8, DISC1, TSTD2, ZNF460, TIPE1, IL7R, SHROOM2, COA8, TEX22, C22orf39, L3MBTL1, SORBS1, SEC63, USP10, MKI67, HAUS6, TCEANC2,
YARS1, RAB7A, GATC, ULK3, GJB4, POF1B, VEPH1, ZNF329, SLFN11, RYBP, EIF4E3, SLC25A23, LBH, KRT7, TMEM106A, DGKQ, GALM, SLC9D1, SCN4B, GLG1, ARPP21, RASGRP3, SERPINF2, PPP1R3D, SH2B3,
SLFN13, NPL, DTD2, CARD16, CHST11, TDRD9, FBXO28, TRIM68, SPAST, SPSB2, GEN1, ITIH4, OTULIN, ST8SIA2, CCNP, DNAJC6, PAMR1, MR1, TPK1, MPHOSPH8, STARD4
